Organism: Homo sapiens
Source: DSigDB
Evidence: PubChem bioassay activity

Targets (5):
- CYP1A2 (cytochrome P450 family 1 subfamily A member 2)
- HIF1A (hypoxia inducible factor 1 subunit alpha): Potency 0.631 uM
- EHMT2 (euchromatic histone lysine methyltransferase 2): Potency 11.2202 uM
- CYP3A4 (cytochrome P450 family 3 subfamily A member 4): Potency 12.5893 uM
- MAPT (microtubule associated protein tau)

Compound: phenazopyridine
